GO term: propionate transmembrane transporter activity
Species: Rattus norvegicus
Database: Gene Ontology annotations
Description: Enables the transfer of propionate from one side of a membrane to the other. Propionate (or propanoate) is the organic acid CH3-CH2-COOH.
Identifier: GO:0015552
Parent terms: is a short-chain fatty acid transmembrane transporter activity
Aspect: molecular function
Evidence codes: IEA electronic annotation; ISO sequence orthology

Genes annotated directly (1):
- Slc5a8 (solute carrier family 5 member 8): enables, IEA; ISO
